Relations of Homo sapiens MYO5A in curated interaction databases, through Pathway Commons

MYO5A interacts with ACTA1 (IntAct) [PMID 17045265]; ACTB (IntAct/BioGRID) [PMID 26496610]; AKAP9 (BioGRID) [PMID 30217970]; ANLN (IntAct/BioGRID) [PMID 26496610, 31586073]; APEX1 (BioGRID) [PMID 28986522]; AR (BioGRID) [PMID 32814769]; ARHGEF11 (IntAct/BioGRID) [PMID 32203420]; ATG16L1 (BioGRID) [PMID 37689310]; AVIL (IntAct/BioGRID) [PMID 28514442, 33961781]; BAP1 (BioGRID) [PMID 35446349]; BMF (BioGRID) [PMID 11546872]; BTF3 (BioGRID) [PMID 33644029]; CALM1 (BioGRID) [PMID 30217970]; CALM2 (BioGRID) [PMID 30217970]; CALM3 (BioGRID) [PMID 30217970]; CAPZA2 (IntAct/BioGRID) [PMID 26344197, 26496610]; CASQ2 (BioGRID) [PMID 33961781]; CCDC8 (BioGRID) [PMID 24711643]; CCP110 (IntAct) [PMID 35709258]; CDH5 (IntAct/BioGRID) [PMID 28514442, 33961781]; CDK13 (IntAct/BioGRID) [PMID 32707033]; CDK2 (IntAct/BioGRID) [PMID 26496610]; CDK5RAP2 (IntAct) [PMID 35709258]; CDK9 (BioGRID) [PMID 26209609]; CEP152 (IntAct) [PMID 35709258].
MYO5A interacts with CEP63 (IntAct) [PMID 35709258]; CFTR (IntAct) [PMID 29924966]; CGAS (BioGRID) [PMID 30471916]; CLEC4D (BioGRID) [PMID 34709727]; CLEC4E (BioGRID) [PMID 34709727]; COPZ1 (BioGRID) [PMID 35271311]; CREB3 (IntAct/BioGRID) [PMID 26186194, 28514442, 33961781]; CTBP1 (IntAct) [PMID 31041561]; CTTN (BioGRID) [PMID 35271311]; CUL9 (BioGRID) [PMID 33961781]; CXCL6 (BioGRID) [PMID 33961781]; DBN1 (IntAct/BioGRID) [PMID 26496610, 33961781]; DISC1 (IntAct) [PMID 31413325]; DKK3 (IntAct/BioGRID) [PMID 28514442, 33961781]; DLGAP1 (BioGRID) [PMID 10844022]; DNAJC5 (BioGRID) [PMID 33957083]; DPM2 (BioGRID) [PMID 33961781]; DTNBP1 (IntAct/BioGRID) [PMID 26186194, 28514442, 33961781]; DTX3 (BioGRID) [PMID 33403043]; DYNLL1 (BIND/BioGRID/HPRD) [PMID 10844022, 11148209, 35271311]; DYNLL2 (BioGRID/HPRD) [PMID 10844022, 11546872, 35271311]; EID1 (IntAct/BioGRID) [PMID 28514442, 33961781]; EIF2B5 (BioGRID) [PMID 33961781]; EIF6 (BioGRID) [PMID 34079125]; ERG (IntAct) [PMID 35914814].
MYO5A interacts with ESR1 (IntAct/BioGRID) [PMID 31527615, 34591612]; ESR2 (BioGRID) [PMID 29509190]; EXOC3 (BioGRID) [PMID 22172676]; EXOC4 (BioGRID) [PMID 22172676]; EXOC6 (BioGRID) [PMID 22172676]; EZH2 (BioGRID) [PMID 36517590]; FBXO25 (BioGRID) [PMID 20473970]; FBXW7 (BioGRID) [PMID 25720964]; FEZ1 (IntAct/BioGRID) [PMID 28514442, 33961781]; FHIP1B (IntAct/BioGRID) [PMID 34882091]; FHIP2B (IntAct/BioGRID) [PMID 28514442]; FLNA (IntAct/BioGRID) [PMID 26496610]; FMR1 (HPRD) [PMID 12147688]; FOS (IntAct/BioGRID) [PMID 35140242]; GAGE5 (BioGRID) [PMID 33961781]; GRIA1 (BioGRID) [PMID 18311135]; GRIA2 (BioGRID) [PMID 18311135]; HDAC6 (BioGRID) [PMID 35676659]; HGS (BioGRID) [PMID 15772161]; HNRNPL (BioGRID) [PMID 28611215]; IL20RA (IntAct/BioGRID) [PMID 28514442]; INKA2 (BioGRID) [PMID 31081062]; INTS4P2 (BioGRID) [PMID 33961781]; IQGAP1 (IntAct/BioGRID) [PMID 26496610]; ISG15 (BioGRID) [PMID 33024031].
MYO5A interacts with JAK3 (IntAct/BioGRID) [PMID 32707033]; KIF14 (BioGRID) [PMID 31586073]; KIF23 (BioGRID) [PMID 31586073]; KIF5B (BioGRID) [PMID 21349835]; KPNA5 (IntAct) [PMID 22810585]; LAMP1 (BioGRID) [PMID 34079125]; LAMP2 (BioGRID) [PMID 34079125]; LAMP3 (BioGRID) [PMID 34079125]; LAMTOR1 (BioGRID) [PMID 34079125]; LCK (BioGRID) [PMID 34079125]; LIMA1 (IntAct/BioGRID) [PMID 26496610]; LOXL2 (BioGRID) [PMID 31409639]; LRRC31 (BioGRID) [PMID 33005030]; LRRIQ1 (IntAct/BioGRID) [PMID 28514442, 33961781]; LURAP1 (BioGRID) [PMID 33961781]; MALL (BioGRID) [PMID 33961781]; MAPK7 (IntAct/BioGRID) [PMID 32707033]; MAPT (IntAct) [PMID 35063084]; MLPH (IntAct/BioGRID/HPRD) [PMID 11856727, 12062444, 12531900, 14730011, 15059972, 17045265]; MOB4 (BioGRID) [PMID 37536630]; MYC (IntAct/BioGRID) [PMID 17353931, 29467282, 35013218]; MYH11 (BioGRID) [PMID 26344197]; MYH9 (IntAct/BioGRID) [PMID 26496610]; MYL12B (BioGRID) [PMID 33961781]; MYL2 (IntAct/BioGRID) [PMID 28514442, 33961781].
MYO5A interacts with MYL6B (BIND) [PMID 14508494, 15510214]; MYLK (IntAct/BioGRID) [PMID 32707033]; MYO18A (IntAct/BioGRID) [PMID 26496610]; MYO19 (IntAct/BioGRID) [PMID 26496610]; MYO1C (IntAct/BioGRID) [PMID 26496610]; MYO1E (BioGRID) [PMID 26344197]; MYO5C (IntAct/BioGRID) [PMID 26496610]; NDEL1 (BioGRID) [PMID 30217970]; NEFL (HPRD) [PMID 12403814]; NEK2 (BioGRID) [PMID 29863498]; NEURL4 (IntAct) [PMID 29426014]; NINL (BioGRID) [PMID 26485645]; NPM1 (BioGRID) [PMID 35271311]; NTRK1 (BioGRID) [PMID 25921289]; NUPR1 (BioGRID) [PMID 32780723]; OS9 (IntAct/BioGRID) [PMID 28514442]; PAN2 (BioGRID) [PMID 23398456]; PBXIP1 (BioGRID) [PMID 33961781]; PDE4B (BioGRID) [PMID 34039624]; PDLIM7 (IntAct/BioGRID) [PMID 26496610]; PEX19 (IntAct/BioGRID) [PMID 26186194, 28514442, 33961781]; PEX3 (BioGRID) [PMID 34079125]; PFN1 (BioGRID) [PMID 34079125]; PIK3CA (IntAct) [PMID 34591642]; PIPSL (BioGRID) [PMID 33961781].
MYO5A interacts with PKN3 (IntAct/BioGRID) [PMID 32707033]; PLEKHA4 (BioGRID) [PMID 31091453]; PLS3 (BioGRID) [PMID 26344197]; PNMA2 (BioGRID) [PMID 33961781]; POC5 (IntAct) [PMID 35709258]; PPP1CB (IntAct/BioGRID) [PMID 26496610]; PPP6R2 (IntAct/BioGRID) [PMID 28514442, 33961781]; PRKD1 (IntAct/BioGRID) [PMID 31980649]; PRPH (HPRD) [PMID 12403814]; PRSS16 (HPRD) [PMID 11432975]; PSKH2 (IntAct/BioGRID) [PMID 32707033]; PTP4A3 (BioGRID) [PMID 33961781]; PURA (HPRD) [PMID 12147688]; RAB11A (BioGRID/HPRD) [PMID 19009530, 34079125]; RAB27A (IntAct/BioGRID/HPRD) [PMID 12006666, 12062444, 12531900, 17045265]; RAB2A (BioGRID) [PMID 34079125]; RAB35 (BioGRID) [PMID 34079125]; RAB3A (BioGRID) [PMID 21349835]; RAB3B (BioGRID) [PMID 34079125]; RAB4A (BioGRID) [PMID 34079125]; RAB9A (BioGRID) [PMID 34079125]; RARA (BioGRID) [PMID 35271311]; RBX1 (BioGRID) [PMID 33961781]; RHOBTB1 (BioGRID) [PMID 31871319]; RHOBTB2 (BioGRID) [PMID 31871319].
MYO5A interacts with RHOD (BioGRID) [PMID 31871319]; RHOF (BioGRID) [PMID 31871319]; RHOH (BioGRID) [PMID 31871319]; RHOQ (BioGRID) [PMID 31871319]; RHOU (BioGRID) [PMID 31871319]; RHOV (BioGRID) [PMID 31871319]; RND3 (BioGRID) [PMID 31871319]; RNF38 (BioGRID) [PMID 35568845]; RPH3A (BioGRID) [PMID 21349835]; RPS6KL1 (IntAct/BioGRID) [PMID 32707033]; SAAL1 (BioGRID) [PMID 33961781]; SCP2 (IntAct/BioGRID) [PMID 26186194, 28514442, 33961781]; SH3BGRL (BioGRID) [PMID 33961781]; SHANK2 (BioGRID) [PMID 10844022]; SIRT7 (BioGRID) [PMID 22586326]; SLITRK2 (BioGRID) [PMID 33961781]; SMAD2 (IntAct) [PMID 20195357]; SQSTM1 (BioGRID) [PMID 30581152]; SSH1 (IntAct/BioGRID) [PMID 27880917]; STAU1 (BioGRID/HPRD) [PMID 12147688, 36232890]; STX7 (BioGRID) [PMID 34079125]; SYNPO (IntAct/BioGRID) [PMID 26496610]; TBCK (IntAct/BioGRID) [PMID 32707033]; TIPARP (BioGRID) [PMID 35439318]; TMOD3 (IntAct/BioGRID) [PMID 28514442, 33961781].
MYO5A interacts with TMOD4 (IntAct/BioGRID) [PMID 28514442, 33961781]; TNF (BioGRID) [PMID 27545878]; TNNC1 (BioGRID) [PMID 33961781]; TRAF3IP1 (IntAct) [PMID 31413325]; TRAK1 (BioGRID) [PMID 33961781]; TRIM25 (BioGRID) [PMID 29117863]; TRIM3 (BioGRID/HPRD) [PMID 10391919, 15772161, 30542119]; TRIM37 (BioGRID) [PMID 33194618]; TRIM52 (BioGRID) [PMID 33961781]; TRIM67 (BioGRID) [PMID 36215168]; UBE2O (IntAct/BioGRID) [PMID 28514442, 33961781]; USP14 (BioGRID) [PMID 30425250]; USP7 (BioGRID) [PMID 36243803]; VIRMA (BioGRID) [PMID 29507755]; WWC1 (BioGRID) [PMID 33961781]; ZBTB18 (IntAct) [PMID 35800763]; ZC3H18 (BioGRID) [PMID 29298432]; ZCCHC10 (BioGRID) [PMID 33961781]; ZDHHC5 (IntAct) [PMID 31402609]; ZNF585A (BioGRID) [PMID 26496610].
MYO5A is in a complex with DLC1 (CORUM) [PMID 10844022]; DLGAP1 (CORUM) [PMID 10844022].